N-acylsphingosine amidohydrolase activity
Saccharomyces cerevisiae S288C, Gene Ontology annotations

Catalysis of the reaction: an N-acylsphing-4-enine + H2O = a fatty acid + sphing-4-enine.

Identifier: GO:0017040
Parent terms: is a hydrolase activity, acting on carbon-nitrogen (but not peptide) bonds, in linear amides
Aspect: molecular function
Evidence codes: IBA biological aspect of ancestor; IDA direct assay; IEA electronic annotation; IMP mutant phenotype; RCA reviewed computational analysis

Genes annotated directly (2):
- YDC1 (alkaline dihydroceramidase): enables, IDA PMID:10900202; IBA; RCA (part of sphingolipid biosynthetic process; occurs in cytosol; has input water; has input N-acylphytosphingosine; has output 2-hydroxy fatty acid)
- YPC1 (phytoceramidase): enables, IMP PMID:10702247; IMP PMID:10900202; IBA; IEA; 1 more
